Organism: Mus musculus
Source: MSigDB 2026.2.Mm, GO molecular function

Members (13):
Akr1c6, Akr1cl, Akr1c18, Akr1d1, Akr1c20, Srd5a2, Akr1c21, Akr1c19, Akr1c13, Srd5a1, Srd5a3, Akr1c14, Akr1c12

Gene list: GOMF_ENONE_REDUCTASE_ACTIVITY
enone reductase activity
Exact source: GO:0035671
